Organism: Mus musculus
Source: miEAA, GO Annotations indirect mature

microRNAs (6):
- mmu-miR-15a-5p
- mmu-miR-3086-5p
- mmu-miR-466d-5p
- mmu-miR-466i-5p
- mmu-miR-466k
- mmu-miR-466l-5p

microRNA set: podocyte foot (GO:0098846)
